peroxisome biogenesis disorder 8B
Xenopus tropicalis, Alliance of Genome Resources disease annotations

A peroxisomal biogenesis disorder that is characterized by the overlapping phenotypes of neonatal adrenoleukodystrophy and infantile Refsum disease and that has material basis in homozygous mutation in the PEX16 gene on chromosome 11p11.

Identifier: DOID:0081437
Synonyms: PBD8B
Parent terms: is a autosomal recessive disease; is a peroxisomal biogenesis disorder
Evidence codes: IEA electronic annotation

Associated genes (1):
- pex16 (peroxisomal biogenesis factor 16): implicated via orthology, IEA based on PEX16 (Hsa)
